Organism: Gallus gallus
Source: Gene Ontology annotations
Aspect: cellular component
Evidence codes: IBA biological aspect of ancestor; IDA direct assay; IEA electronic annotation; ISS sequence or structural similarity

Genes annotated directly (4):
- BLOC1S6 (biogenesis of lysosomal organelles complex 1 subunit 6): is active in, IEA
- CDH8 (cadherin 8): is active in, IBA | located in, IEA
- FLRT3 (fibronectin leucine rich transmembrane protein 3): located in, ISS
- NRP1 (neuropilin 1): located in, IDA (part of spinal cord lateral motor column; part of motor neuron; part of spinal cord medial motor column; part of motor neuron) PMID:18039974

Genes annotated directly: located in, IEA (11):
- COX16 (COX16, cytochrome c oxidase assembly homolog)
- KCNA1 (potassium voltage-gated channel subfamily A member 1)
- KCNAB2 (potassium voltage-gated channel subfamily A regulatory beta subunit 2)
- ROR1 (receptor tyrosine kinase like orphan receptor 1)
- SEPTIN6 (septin 6)
- SLC1A1 (solute carrier family 1 member 1)
- SLC4A10 (solute carrier family 4 member 10)
- SLC8A2 (solute carrier family 8 member A2)
- SLC9A6 (solute carrier family 9 member A6)
- TANC1 (tetratricopeptide repeat, ankyrin repeat and coiled-coil containing 1)
- TPBG (trophoblast glycoprotein)

Genes annotated directly: is active in, IBA (8):
NTS, NTRK2, SNCB, KCNC4, KCNC1, KCNC2, CRHR2, SNCG

Further genes annotated to more specific terms (19):
A0A8V0Y343, A0A8V0Z2H4, AP3D1, CACNA1B, CALB1, CPLX1, CPLX2, CPLX3, CPLX4, LOC415414, LOC769223, MPP4, NAPB, OPHN1, PRSS12, RAB3A, SLC18A2, SLC18A3, UNC13A

GO term: axon terminus
Terminal inflated portion of the axon, containing the specialized apparatus necessary to release neurotransmitters. The axon terminus is considered to be the whole region of thickening and the terminal button is a specialized region of it.
Identifier: GO:0043679
Synonyms: axon terminal; nerve ending
Parent terms: is a neuron projection terminus; is a presynapse; part of distal axon
Child terms with annotated genes: terminal bouton (18); calyx of Held (1); cone cell pedicle (1)
